Organism: Homo sapiens
Source: Human Reference Atlas ASCT+B tables
Organ: large intestine
References: PMID:2618659; https://doi.org/10.1111/j.1440-1827.1989.tb02421.x; PMID:12969318; https://doi.org/10.1034/j.1600-065x.2003.00072.x

Gene markers (1):
ACTA1

Protein markers (1):
- ACTA1 (actin alpha 1, skeletal muscle)

Cell type: myofibroblast, large intestine
Located in: lamina propria
